ZNF282 human tf ARCHS4 coexpression
Homo sapiens, Enrichr library ARCHS4 TFs Coexp

Set type: genes whose expression correlates most with the named gene across public RNA-seq samples
Resource: http://amp.pharm.mssm.edu/archs4

Genes (299):
ABL1, ACIN1, ACTN4, ADAM15, AHCY, AKT1, AKT1S1, ALYREF, ANAPC2, ANKRD52, AP1B1, AP3D1, APH1A, ARFGAP1, ARHGDIA, ATAD3A, ATF4, ATP13A1, ATXN2L, ATXN7L3, AXIN1, B4GALT2, BAG6, BAX, BCAR1,
BLTP2, BOP1, BRD2, BSG, BTBD2, CAD, CAPN15, CAPNS1, CARM1, CCAR2, CCDC71, CDC37, CDC42EP1, CDK16, CDT1, CENPB, CEP170B, CHAF1A, CHERP, CHTF8, CIC, CIZ1, CLPTM1, CLUH, CNOT3,
CPSF1, CPSF7, CSNK1E, CSNK1G2, CTB-50L17.10, DAPK3, DAZAP1, DCAF15, DDB1, DDX54, DHX37, DHX38, DLST, DNM2, DOT1L, DUS1L, DVL1, EDC4, EEF2, EIF3B, EIF3G, EIF4G1, EIF4H, EIF5A, ELK1,
EMD, ENTR1, EPHB4, ERF, FASN, FASTK, FBRSL1, FBXL19, FGFRL1, FLII, FOXK2, FZR1, GANAB, GATAD2A, GBF1, GCN1, GIPC1, GNB2, GSK3A, GTF3C1, GTPBP6, H2AX, HCFC1, HDGF, HIRA,
HMGXB3, HNRNPAB, HNRNPL, HNRNPUL1, HNRNPUL2-BSCL2, ILF3, IMPDH1, INCENP, INF2, INO80E, INPPL1, INTS1, IPO4, IRAK1, IRF2BP1, ISL2, KDM5C, KHSRP, KIFC1, KLF16, KLHL17, KMT2B, KPNB1, LARP1, LEMD2,
LMNB1, LMNB2, LONP1, LRFN4, LZTS2, MAP2K2, MAP7D1, MAZ, MBD3, MCM2, MEN1, MGAT4B, MICALL1, MLLT1, MOGS, MRPL12, MTA1, MTA2, MYBBP1A, MYBL2, NACC1, NCLN, NCOR2, NDOR1, NELFB,
NEURL4, NMT1, NOC2L, NOP14, NOP9, NT5DC2, NUP188, NUP205, NUP210, OGFR, P4HB, PCNX3, PDAP1, PES1, PHB2, PIEZO1, PIP5K1A, PKD1P1, PKM, PKN1, PLXNB2, POLD1, POLG, POLRMT, POM121,
PPAN-P2RY11, PPP1R14B, PPP6R1, PRKCSH, PRPF19, PRPF8, PRR12, PRRC2A, PRRC2B, PSMD3, PTBP1, PTGES2, PTPA, PTPN23, PYCR1, RAB35, RABL6, RAD23B, RANGAP1, RAVER1, RCC2, RECQL4, REPIN1, REXO1, RNF40,
RP11-958N24.1, RPL29, RPL7A, RPL8, RPS2, RPS6KA4, RPTOR, SAPCD2, SART1, SBF1, SCAF1, SCRIB, SCYL1, SDF4, SEC16A, SENP3, SEPTIN9, SETD1A, SF3A1, SF3A2, SF3B2, SH3BP5L, SH3GLB2, SHMT2, SLC1A5,
SLC25A10, SLC27A4, SLC2A4RG, SLC39A7, SLC4A2, SLC7A1, SMARCD1, SMARCD2, SMG5, SMPD4, SNAPC4, SND1, SNRNP70, SNRPA, SPINDOC, SRCAP, SREBF1, SREBF2, SRF, SRM, SRRT, SSRP1, STK11, STRN4, STUB1,
SUPT6H, SYMPK, SZRD1, TAOK2, TATDN2, TBC1D9B, TCF3, TCOF1, TELO2, THOP1, TKT, TMEM250, TMEM259, TNPO2, TNRC18, TOMM40, TRAF7, TRAP1, TRIM28, TRIP6, TTLL12, UBA1, UBE2M, UBE2S, UBE3C,
UBTF, UPF1, USF2, USP19, USP5, VARS1, WDR5, WIZ, XAB2, YBX1, YKT6, ZBTB12, ZC3H7B, ZDHHC5, ZDHHC8, ZMYND19, ZNF316, ZNF512B, ZNF598, ZNF703, ZNF768, ZNF777, ZNF787, ZNF865
